Organism: Arabidopsis thaliana
Source: Gene Ontology annotations
Aspect: molecular function
Evidence codes: IDA direct assay

Genes annotated directly (3):
- AT4G34660 (SH3 domain-containing protein): enables, IDA PMID:28584166
- D6PK (D6 protein kinase): enables, IDA PMID:27251533
- PCAP1 (plasma-membrane associated cation-binding protein 1): enables, IDA PMID:18397324

GO term: phosphatidylinositol-3,4,5-trisphosphate binding
Binding to phosphatidylinositol-3,4,5-trisphosphate, a derivative of phosphatidylinositol in which the inositol ring is phosphorylated at the 3', 4' and 5' positions.
Identifier: GO:0005547
Synonyms: PIP3 binding
Parent terms: is a anion binding; is a phosphatidylinositol phosphate binding
